Organism: Homo sapiens
Source: Probes & Drugs

Targets (13):
- MAPK1 (mitogen-activated protein kinase 1): biochemical pActivity 4.8
- CYP2C19 (cytochrome P450 family 2 subfamily C member 19): biochemical pActivity 4.96
- DRD3 (dopamine receptor D3): biochemical pActivity 4.41
- LMNA (lamin A/C): biochemical pActivity 8.74
- MC4R (melanocortin 4 receptor): biochemical pActivity 4.62
- EDNRB (endothelin receptor type B): biochemical pActivity 4.63
- SLC6A2 (solute carrier family 6 member 2): biochemical pActivity 4.19
- TGR: biochemical pActivity 4.05
- SLC6A3 (solute carrier family 6 member 3): inhibitor; biochemical pActivity 5.36; cellular pActivity 5.62; drug target
- ADORA3 (adenosine A3 receptor): biochemical pActivity 4.87
- SLC6A4 (solute carrier family 6 member 4): biochemical pActivity 4.5
- MC3R (melanocortin 3 receptor): biochemical pActivity 4.67
- ADRA1B (adrenoceptor alpha 1B): partial agonist

Compound: MODAFINIL
